# congenital nonspherocytic hemolytic anemia 8

Organism: Homo sapiens
Source: Rat Genome Database disease ontology annotations
Evidence codes: EXP inferred from experiment; IAGP association of genotype and phenotype

A congenital nonspherocytic hemolytic anemia that has material basis in homozygous or compound heterozygous mutation in the UMPH1 gene (NT5C3A) on chromosome 7p14.

Genes annotated directly (1):
- NT5C3A (5'-nucleotidase, cytosolic IIIA): EXP from CTD; IAGP from ClinVar; IAGP from OMIM; 3 more

Identifier: DOID:0051007
Synonyms: CNSHA8; hemolytic anemia due to P5N deficiency; HEMOLYTIC ANEMIA DUE TO PYRIMIDINE 5' NUCLEOTIDASE DEFICIENCY; Hemolytic Anemia due to Pyrimidine 5-Prime Nucleotidase Deficiency; Hemolytic Anemia due to UMPH1 Deficiency; Hemolytic Anemia due to Uridine 5-Prime Monophosphate Hydrolase Deficiency
Parent terms: is a autosomal recessive disease; is a congenital nonspherocytic hemolytic anemia
